# male meiosis I

Organism: Danio rerio
Source: Gene Ontology annotations
Aspect: biological process
Evidence codes: IBA biological aspect of ancestor; IMP mutant phenotype; ISS sequence or structural similarity

A cell cycle process comprising the steps by which a cell progresses through male meiosis I, the first meiotic division in the male germline.

Genes annotated directly (5):
- tdrd9 (tudor domain containing 9): involved in, ISS
- meioc (meiosis specific with coiled-coil domain): involved in, IBA
- e2f5 (E2F transcription factor 5): acts upstream of or within, IMP PMID:32196499
- mlh1 (mutL homolog 1, colon cancer, nonpolyposis type 2 (E. coli)): acts upstream of or within, IMP PMID:17237513
- sycp1 (synaptonemal complex protein 1): acts upstream of or within, IMP PMID:21594953

Identifier: GO:0007141
Synonyms: male meiosis I nuclear division
Parent terms: is a meiosis I; is a male meiotic nuclear division
